asphyxiating thoracic dystrophy 2
Mus musculus, Rat Genome Database disease ontology annotations

An asphyxiating thoracic dystrophy that has material basis in homozygous mutation in the IFT80 gene on chromosome 3q25.

Identifier: DOID:0110086
Synonyms: ATD2; short-rib thoracic dysplasia 2 with or without polydactyly; SRTD2
Parent terms: is a asphyxiating thoracic dystrophy; is a autosomal recessive disease
Evidence codes: IAGP association of genotype and phenotype; ISO sequence orthology

Genes annotated directly (1):
- Ift80 (intraflagellar transport 80): IAGP from MouseDO; ISO from CTD; ISO from OMIM
